GO term: wide pore channel activity
Species: Canis lupus familiaris
Database: Gene Ontology annotations
Description: Enables the energy-independent facilitated diffusion of propanediol through a large pore, un-gated channel. Examples include gap junctions, which transport substances from one cell to another; and porins which transport substances in and out of bacteria, mitochondria and chloroplasts.
Identifier: GO:0022829
Synonyms: non-gated, wide pore channel activity
Parent terms: is a channel activity
Child terms with annotated genes: gap junction channel activity (23); porin activity (1); gap junction hemi-channel activity (4)
Aspect: molecular function
Evidence codes: IBA biological aspect of ancestor; IEA electronic annotation

Genes annotated directly (1):
- GSDMD (gasdermin D): enables, IEA

Genes annotated directly: enables, IBA; IEA (5):
- GSDME (gasdermin E)
- PANX1 (pannexin 1)
- PANX2 (pannexin 2)
- PANX3 (pannexin 3)
- PRF1 (perforin 1)

Genes annotated directly: contributes to, IEA (5):
C8A C7 C8G C8B C9

Further genes annotated to more specific terms (23):
- GJA5 (gap junction protein alpha 5)
- GJC1 (gap junction protein gamma 1)
- GJB5 (gap junction protein beta 5)
- GJA3 (gap junction protein alpha 3)
- GJA9 (gap junction protein alpha 9)
- LOC119868825 (gap junction gamma-3 protein-like)
- GJC2 (gap junction protein gamma 2)
- GJE1 (gap junction protein epsilon 1)
- A0A8I3MI75
- BAK1 (BCL2 antagonist/killer 1)
- GJB2 (gap junction protein beta 2)
- GJB1 (gap junction protein beta 1)
- GJB3 (gap junction protein beta 3)
- GJB7 (gap junction protein beta 7)
- A0A8I3PLU2
- GJB4 (gap junction protein beta 4)
- GJA10 (gap junction protein alpha 10)
- GJA8 (gap junction protein alpha 8)
- GJA4 (gap junction protein alpha 4)
- GJD2 (gap junction protein delta 2)
- GJA1 (gap junction protein alpha 1)
- GJB6 (gap junction protein beta 6)
- GJC3 (gap junction protein gamma 3)
